Transcription factor: ESRRA (estrogen related receptor alpha)
Species: Homo sapiens
Database: ChEA3, ReMap ChIP-seq library
Content: genes near the strongest ChIP-seq peaks of the factor, merged over experiments

Putative targets (1453):
LINC01270, PELATON, KRT19, PPP1R14B, KRT15, FKBP2, PLCB3, PGAP3, ZMYND8, ERBB2, PREX1, MALAT1, IRF2BPL, ATP1B1, GPR137, PNMT, MIR6510, TCAP, VEGFB, SDC4, LINC02288, RNU6-450P, EEIG1, MIR4728, MIEN1,
SLC6A6, HES1, GRB7, RN7SL215P, MIDN, MIR326, NEAT1, DNAJC4, MIR21, TRIB3, ITPRIPL2, KRT7, CIRBP, STARD3, CHASERR, RNA5SP124, LINC01271, BAD, BCL3, ELF3-AS1, ATP5F1D, LINC01629, PEDS1-UBE2V1, PEDS1, PPP1R1B,
TRPT1, PRR15L, ID3, CXXC5-AS1, NUDT22, LINC00592, LINC02874, LINC01348, NDST1-AS1, KCNK4, NDST1, CATSPERZ, ESRRA, ELF3, LINC00963, SDC1, MIR4505, NR1D1, LINC02099, LINC00589, NRSN2-AS1, CXXC5, P2RY2, KRT18, ARRB1,
KRT8, LINC00974, UBE2V1, NRSN2, MDS2, CBARP, KRT13, PRKCD, RNU6-961P, KRT7-AS, RN7SL140P, PPP1R9B, MIR4450, CPT1A, RARA, MAPKAPK3, KRT86, RN7SL356P, LGALS2, CISH, SYS1, TRMT112, PRDX5, CIRBP-AS1, DPM2,
MIR6740, CDC42EP1, EPN3, CDK5RAP3, LINC02038, PMEPA1, MIR4492, NKILA, MIR612, SYS1-DBNDD2, RNU7-195P, TNS3, PNPO, CHD2, SP2-AS1, EPB41L1, SNORA11B, MYCBPAP, NHSL3, SAMD14, LINC01273, MIR8085, LINC01978, PIP5KL1, C6orf132,
RHOV, MAFK, SEMA4B, SPINT1-AS1, MIR6779, RN7SL636P, SPINT1, LINC01485, UPK2, KIAA0040, HSPB1, BCL9L, UBC, PPP1R14D, MIR5188, LINC01979, RN7SL346P, CAPN2, LINC00970, SYT12, CALML3-AS1, SPATA20, ABCC3, TTC39A-AS1, ACSS1,
TLCD5, ZBTB7A, ST6GALNAC4, MIR6827, MIR1208, CALML3, MIR3175, SCYL1, TBC1D10C, NEUROD2, SLC29A3, FOS, CEBPB, RNU6-1238P, C11orf91, LRATD2, BCAS1, CEBPB-AS1, FAM174C, JUNB, KCNMA1-AS3, ID1, FBXO32, TNRC18, TGM2,
LINC01742, PCAT1, NDUFS8, LINC00885, MIR3193, TOMM40, LINC00111, KRT80, CARD19, MIR7113, N4BP3, RN7SL688P, MIR4691, CYRIB, SGCA, MAT2A, TLCD1, ZNF629, RNA5SP233, DNAJC17, METTL27, ZFYVE19, MIR4756, TMEM51-AS2, MIR5684,
CSNK1D, NEK8, LAMB2, C11orf86, DRC10, MIR6787, EDN2, TPCN1, ALDOA, SYT7, NIBAN2, PRDX2, ERLNC1, EPAS1, CARNS1, CX3CL1, ARHGEF12, PPP4C, TCIRG1, APOE, RIPOR3, ZNF217, MIR4325, FASN, MYBPC3,
AMOTL2, RFT1, KCNMA1-AS2, TRIM47, SNORD4B, MIR5194, DCST1-AS1, ADGRG1, SNORD42A, ADAM15, MIR23A, MIR27A, MIR6775, MIR24-2, RNU6-384P, TRERNA1, SOX12, CT62, LINC01484, MIR4429, CDR2L, TRAF4, BHLHE40-AS1, C1orf116, ATP2A3,
MIR6822, LASP1, SNORD4A, CDHR2, PIM3, TXNIP, ANTKMT, RNU6-20P, GPR37L1, LINC01970, TSPAN1, RN7SL237P, RHOD, MIR4692, BHLHE40, MMP9, ZNF444, LMAN1L, RNF44, ZC3H12A, LITATS1, TSKU, PFKFB2, RAB20, MRPL58,
DHRS3, ECH1, SLC16A3, MIR4513, RNU6-608P, DNAJB1, SPNS2, MIR639, ACTN4, RHOB, MIR6821, CLCF1, SLC9A1, VPS37C, ZFAT, METRN, RNASEH2A, RNU6-1248P, GSN-AS1, ARFGEF2, GAPDH, RNU7-181P, CCDC88B, TBX3, LINC01975,
CSRNP1, SLC48A1, HERPUD1, TOB1, COMTD1, TJP3, MIR6732, SLC35F6, CENPA, MSL1, MIR661, MIR200CHG, APOC1, USP19, RNU6-927P, MIR200C, HM13-AS1, PPTC7, EFNA4, RHOF, ATP8B1, MIR141, SNORD42B, ENDOU, NR2F6,
ST6GALNAC6, PPP1CA, PPP5C, PPP1R15B, ENO1, ABALON, LINC01089, DCST1, DCST2, HAGHL, ENO1-AS1, CCDC78, SLC2A1-DT, MIR7155, SETD1B, SLC2A1, MTUS1, C2CD2, PXMP4, SYNGR3, CALML5, GDF15, TOB1-AS1, LINC01220, TBX6,
RNA5SP44, RNU6-304P, RN7SL684P, PADI3, MIR3189, HACL2, MIR6753, RPL23A, RAP1GAP, LINC02481, WWC1, ARHGEF10L, E2F2, EHF, CDC42BPG, TMEM107, HSPE1-MOB4, TMEM123, INTS1, HSPE1, SORL1, FBXL16, PTPN6, CHKA, S100P,
SNORD118, MIR6730, RNU6-919P, ZNF787, PAK4, GFER, NOXO1, SCARNA12, PC, RARA-AS1, TMBIM1, RAB34, GGA1, RNU7-1, TECR, DLGAP1-AS2, TRIM41, SPO11, HDAC11-AS1, MIR4638, RNF139-DT, RNF139, LGALS3BP, HDAC11, TTC6,
CFAP119, CYGB, C12orf57, FOXA1, GUCA1A, CYC1, DNAJC5B, DLGAP1-AS1, RNU6-1336P, HNRNPL, ETNK2, THSD4, LINC00479, SLC9A8, RNU7-54P, TSPAN15, ARAP1, MYL12B, LINC01730, IRF2BP2, EFNA1, RNF40, NAV2-AS3, VEGFA, DDIT4-AS1,
KRT36, STARD10, CSK, LASP1NB, LINC00112, ALDH3B1, BAZ2A, RN7SL359P, STN1, COX8A, PHB2, VAMP2, GTF2IRD1, COLCA1, EMG1, RNU6-497P, BMP7, ANPEP, SLC11A2, BCL2L1, WBP2, IER2, DBN1, STX10, RN7SL862P,
RN7SL750P, CASTOR1, CXCR5, OTUB1, P2RY6, SLC16A5, TSPAN14, MSMB, RNU6-563P, RNU6ATAC18P, RALB, PDGFB, SYDE1, NHERF1, SLC60A1, MIR3615, LINC02289, LTBP3, LINC02292, RNU2-19P, TLCD3B, SLC12A9, EDN1, ITPKB-IT1, RNA5SP45,
IP6K3, EHD1, EPHB4, E4F1, DDIT4, MZB1, FRMD8, RPS6KB2, BAIAP2, SNORD59A, ZNF775, GALK1, COQ7, FOXO6, YPEL3, NCOA4, SNHG16, EPHA2, BAIAP2-DT, EML2-AS1, CETP, ATP5F1B, PKM, CS, CYTH3,
C3orf18, SLC50A1, CCR7, MIR587, CYP24A1, MAF1, RAB35, RNU6-929P, ZBTB40, SLC25A10, PGP, IL40, NDOR1, TMEM203, CDH5, KDM6B, ZNF598, TPRN, NPW, KCNN4, SRXN1, SOCS1, LRRC25, CIB2, RAPGEF5,
IDH3A, ZNF341, CLMN, ZNRD2-DT, ZNRD2, AP5S1, SNORD1C, MATN4, ZFP36L1, FERMT3, EML2, MESP2, ITPKB-AS1, ITGB6, BORCS6, BRICD5, MRPL12, FAM89B, TTC39A, MIR330, AHCY, CUEDC1, ATOH8, RNU7-14P, LGALS8,
ZNF385A, SLC23A1, VPS37B, MIR192, RMI2, SPI1, ATF4, ARHGAP12, WDR24, TNS4, KIAA0232, MIR194-2, RNU6-1273P, HID1, MRFAP1L1, PARD6B, C19orf33, IMPDH1, RN7SKP155, PHOSPHO1, LINC01714, CSRP1, TBC1D10A, PROB1, SPRY4,
C1QTNF6, RN7SKP239, SH3GLB2, LINC00887, RNU6-45P, MYL12A, TMC6, EHBP1L1, NCOA3, RDH10-AS1, SPRY4-AS1, CXorf58, PER1, ECE1, MUL1, VPS18, BLOC1S4, APOO, RNU6-1306P, SNORD83B, CPLX3, DDA1, ABHD8, DUSP1, MIR1204,
CD82, GPAA1, CCDC33, RN7SL391P, ZCCHC3, LGALS8-AS1, MOB4, MIR6811, TNFRSF1A, CCL22, RN7SL219P, TMC8, HEMK1, MIR194-2HG, GAMT, SNORD1B, CPEB4, PIP5K1C, HM13, SEMA6B, MPV17L2, B4GALT5, SULT2B1, MIR1302-5, DPM3,
EFNA3, CRABP2, TRIM7, DAZAP1, PVT1, PLEC, HSP90AB1, LINC01303, MED24, MB21D2, RNA5SP84, MIR7854, SNORD83A, WDR97, MACROD1, SLC25A45, SLC12A5, TERC, CDC6, KAT8, CDC25B, ERMP1, RAB3A, TMEM185B, LONP2,
C20orf96, CENPB, ODC1, SNORD1A, MYO18A, PTGFRN, POU2AF3, MIR4647, DSTN, XBP1, BFSP1, LINC02568, MIR4776-1, JMJD8, CTDSP1, SHARPIN, CA12, TRIB1, SLC12A5-AS1, PDLIM7, UNC93B1, RN7SKP69, TAX1BP1, NAT9, TWF2,
NF2, IDH2, MIR6088, GDPD5, TOR2A, RBPJL, MIR4688, MIR6076, IDH2-DT, SLC38A12, POLD4, SREBF2, BCAS4, MIR6847, HSPD1, PRCD, SEMA3C, SLC35B2, RNU1-7P, HID1-AS1, SLC29A2, RN7SL836P, NECTIN4, RRP12, PGAM1,
NANOS3, RNF208, ZBTB7B, LINC02532, WWP1, AIFM2, RELT, YOD1, DUSP16, CCDC57, TYW2, ARHGEF38-IT1, PTRH1, MIR3150BHG, TLR9, MIR6884, MIR3150B, MIR4767, SEMA4C, SAE1, PUDP, SNORA80B, CLUH, MIR4725, MIR26B,
MIR365B, EXOSC4, TBL3, DNASE1L2, CTSD, CCL17, ZC3H4, RNA5SP321, MIDEAS, MIEF1, ARHGEF38, CANT1, RN7SL473P, SNORD124, JDP2, COQ4, MT2A, PITPNM2-AS1, TRUB2, THRA, IRF2BP1, PKP4-AS1, CGN, MLST8, ACTRT3,
MIGA2, LAMTOR1, MIR6513, ABHD11, CEACAM16, TMEM63A, HAPLN2, ADGRB2, ABCC11, FASTK, STUB1, PROCA1, MDK, EFNA2, MIR5094, MBLAC1, RNU6ATAC7P, ZNF710-AS1, SNORD43, ST3GAL4, GSEC, PLEKHA6, MIR145, SREBF1, RPS6KB2-AS1,
SNRPD3, RNU6-87P, MIR6881, AP2S1, LINC01775, LINC02205, LINC02868, RPS19BP1, REPIN1, OGDH, PDK2, MIR4257, PLEKHF2, LINC02015, CYSRT1, TMEM88, ANO8, CSF3, CDK5, LIF-AS1, PYGM, MIR4519, MIR762HG, ERBB3, FOXP4-AS1,
C6orf141, GADD45B, TP53INP2, GTPBP3, SMIM12, FOXP4, ANKRD40, EGOT, ANXA11, FER1L6-AS2, ACSL3, GUCD1, RN7SL600P, GPATCH4, NUMA1, MLPH, LINC02048, SMAD7, NMT1, CRIP2, GPR84, LRTOMT, RNU7-38P, MIR143, CAPN8,
SUSD3, PRSS22, MIR138-2, QARS, UNC13D, RNU6-1175P, TMEM270, PTP4A2, LINC02584, LRG1, RN7SL197P, SEMA3F-AS1, RPL3, IL2RB, DLX3, SLC4A8, RHBDL1, GAS2L1, RNU6-1138P, RNA5SP74, BABAM1, NDUFS7, RNU6-11P, H4C2, RNU2-13P,
CACNA1G, MFNG, MIR6728, MIR4254, SLC4A2, ATP9A, MIR1207, SLC12A3, TTC16, NFYC-AS1, CAMK2N1, METTL25B, KLHDC9, RN7SL441P, S100A5, UQCC2, ADAMTSL4, RNU1-38P, ZNF335, CIAO3, GALNT6, LAMA5, ISG20L2, MYNN, SLC2A4,
RNPEP, LINC02482, MIR30B, MACC1, NFYC, LINC02028, DUS1L, CASKIN1, RNU4-2, MIR193A, DNAJB12, PSAP, RASGRP2, SNORD96A, SPEF1, ANO1, MIR6786, CARD10, RHOT2, IPPK, BICDL3P, RNA5SP85, LETMD1, TKT, TMUB1,
SSNA1, PNPLA2, RPLP2, PIDD1, YBX2, TENT5B, NOL4L-DT, ANAPC2, CD19, CITED4, SNORA52, CYB5D1, MIR4487, PRSS8, COL4A2-AS1, MRPS10, RNF224, STK11, RNU4-1, LMCD1, MIR4648, LTBR, SEMA3F, CALM2, TEX2,
MIR4316, SNORD95, PLEKHB2, LMNB2, MIR6750, MIR4530, TMIGD1, SLC39A13, SPATA24, RN7SL706P, COX4I2, ATXN1, SRGAP3, H3C2, THUMPD3, CRACR2B, MARCHF10, MIR30D, HGD, RPS21, TMEM268, SBNO2, PLEKHG2, TRIAP1, LINC02067,
OCEL1, GATC, LINC01267, STRA6, CACNA1G-AS1, EXOSC7, MIR29B1, PLIN3, SLC38A1, NFIC, FOSL2, RNA5SP371, CAPZB, TNP2, CARINH, LINC01151, CHD9, MIR190B, CCDC85B, LINC01814, SSTR3, S100A6, ZDHHC3, TPD52L2, RABEP2,
RNF151, LDLRAP1, MPRIP-AS1, SPDEF, MCFD2, SERTAD1, MIR3161, ZFP36, NAV2-AS2, PTPRCAP, FIBP, MYO15B, LINC01977, CHRM4, DSP, PIGU, KLHL38, H4C1, H2AC4, BCKDK, LINC00857, MCF2L-AS1, RNU6-362P, ANAPC15, SLC25A25,
NAIF1, RAB15, UQCRHL, TPM3, PLXDC1, RN7SL265P, SNAI1, TKFC, MRPS24, CCDC6, IQCK, ACBD4, COL4A2-AS2, KCNK15-AS1, MSX2, TAF6, MTCL2, CBLC, S100A3, TFAP2A-AS1, KCNK15, PLCD3, SCN1B, DDB1, SH2D3C,
SACK1A, CABLES2, HOXB1, EFHD1, BRWD1-AS1, MYH9, MIR29A, MIR3194, CNPY4, PTMA, HAAO, KLHDC7A, TMSB4X, RNU6-1008P, PPM1M, PTPRJ-AS1, SOX9, EMP1, SPIRE2, H3C1, CDK9, ID2-AS1, ID2, AGAP3, RNY1P14,
S100A4, AGPAT2, LENEP, MIR3960, BRWD1, TRIM14, LINC02298, LAMTOR4, MIR1302-4, LINC01802, NFKBIE, LMNA, KCTD2, RNU6-990P, PPP1R37, NDUFV1, RPS6KA4, SNORA78, ABHD16B, NDUFV1-DT, ABTB2, TBC1D8-AS1, MESP1, CLDN9, MYEOV,
PRLR, MIR1244-1, SNHG9, TYSND1, RMND5B, TRIM65, SMOX, E2F1, CBX4, RSAD1, RPS2, FOSL1, MIR3972, RNU6-742P, RACK1, KCNC4, SIRT4, ADAMTSL4-AS1, BRWD1-AS2, GREP1, TNIP1, SLC34A3, HSBP1, ITPRIP, MEX3A,
RNU6-758P, WDR90, SERTAD3, UNC119, KCNC4-DT, TMEM184A, PPP1R35, MYOF, SCNN1A, SCRT2, ACP2, COX6A1, PDK4, NR1H3, MIR3190, GEMIN7-AS1, GGCX, VAMP8, ARL8A, B4GALT1-AS1, VDR, RAB5IF, SPTBN2, TMEM40, TNFAIP1,
IFT20, ARSI, VIL1, MIR5581, LIF, LINC01962, KNOP1, IL24, TFAP2A, RN7SL563P, GALNT10, POLR3GL, SLC33A2, CBFA2T2, NUDT8, B4GALT1, SCARB1, LIPE, LINC00184, TET3, RNA5SP449, ANKRD34A, CIAPIN1, DGUOK-AS1, SLC20A1,
PCDH1, ABHD2, MIR3165, COQ9, CD7, PRR7-AS1, SLC1A4, RPS10P7, ACSF2, GNAT1, RNU7-30P, FOLR3, MFRP, ZNF503-AS1, SEMA4A, FANCA, NAXE, CD151, PGPEP1, TLE5, LURAP1, ZKSCAN1, SYNGR2, MIR4738, ANKLE1,
MIR6880, MRPS18A, PRM3, MICAL2, BATF, MIR6749, SNORA64, GASAL1, PLEKHG6, UQCR10, MT3, TACSTD2, SLC27A4, TINAGL1, RNU6-993P, H2BC10, ARHGAP30, UNK, ASS1, B4GAT1, TNFRSF12A, PPP1R13L, SOCS2, LINC02255, H1-1,
H3C8, VDAC1, ZMAT5, POLR1G, FRAT2, VDAC2, USHBP1, CNPY2, DCAKD, RNU6-135P, ZG16B, MIR1293, CABP7, MTFP1, ETS2, REN, PLIN5, ATP5PD, TMCO4, RNU6-1093P, CRIP1, RAPGEF3, BMF-AS1, TENT5C, SLC19A2,
PIGO, KRABD2, RPL26, MIR320B1, HEXIM1, TAS1R3, C10orf105, CLDN6, SNORA10, DLX4, KRT9, JRK, MRPL34, ITGA3, KIAA1671, MYPOP, SLC25A22, RN7SL156P, GPT, ANKRD9, DLG3-AS1, BBC3, PHKG2, CIPC, TXN2,
MIR4462, APOC4, APOC4-APOC2, GUCA2A, CPTP, UBXN10, PRR7, FAM168B, INTS11, PLA2G2C, RNU6-514P, GIPR, AQP3, ABLIM3, TBX10, SPOCK2, CDC42EP4, H4C8, LMX1B, CLDN7, MIR6890, PANO1, LINC01762, SNORA70H, RN7SL12P,
TMEM51, MIR4418, B3GNT3, SNORA50C, SNORD104, SNHG25, MIR33B, FEM1B, GPRC5A, MRPL15, NEBL, CAPZA2, TMEM51-AS1, MYOZ3, MIR6808, NEBL-AS1, LINC01358, RPAP3, PA2G4, ATP5F1E, TRIL, MIR4658, DOK3, VEZF1, QSOX1,
NHERF2, LUZP1, LINC00886, MIR6777, CD59, MYORG, POLR2C, MRPS23, YIF1B, DRAIC, PTPRJ, MTSS2, RNU6-1079P, RNU6-547P, PDIA5, ASIC3, CAMK2G, ARL5C, RNU1-103P, SNORA14A, RPL23, CTDNEP1, LSM4, H3-3B, CFAP157,
AK1, MRPL35, RNU6-1313P, RN7SL619P, IQGAP2, JUP, TFF1, MFSD1, ZDHHC7, RITA1, MIR5694, RN7SL445P, EMC8, ECI1, TAGLN2, DDX54, IFFO1, RNF215, CACNB4, ZNF827, LINC01778, DDX47, PSCA, LINC02912, BCAN,
ENTPD6, CTSW, POGLUT3, RARRES1, ARHGAP32, GUCA2B, STAC2, RN7SL573P, TMEM151B, IMMT, SOCS2-AS1, POLDIP2, RN7SKP133, PRM2, PXN, VMA12, MIX23, RBCK1, SLC25A5-AS1, RNF222, COX4I1, PKMYT1, SNX14, PFKP, SLC45A3,
FLAD1, RNU6-564P, ATP2B4, APOC2, RNU7-113P, CLN3, MIR3074, ATN1, ITGB2, ADGRG3, PADI4, ARL16, CTIF, FAM162A, FAM174B, CCN5, MSI2, ELP5, UAP1, CNOT12, BICRA-AS1, CCDC71, APOBR, LINC01547, H2BC3,
THOC6, BMF, MCRIP2, PRRG2, LINC00628, HILPDA, NDEL1, SLX9, SNORA59A, BRMS1, GABARAPL1, IGSF3, ZSWIM1, AFAP1, GPR157, SPAG9, RN7SL513P, NACC1, PSMB10, MAST1, PTPA, PHLDA3, LINC01460, RNU6-418P, ABCC5-AS1,
SSBP4, LINC00677, CRAT, MCL1, NINJ1, TNFAIP2, WASL, LHFPL7, MIR27B, SEMA7A, HCFC1R1, EIF1, HGS, RN7SKP145, NXPH3, SIAH2-AS1, PLEKHA7, METTL26, MB, LINC02139, LGALS4, GIPC1, KLK1, RNU6ATAC33P, SLC25A5,
RECQL4, SLC13A2, RNU6-147P
